microRNA set: ATP1B1
Species: Homo sapiens
Database: miEAA, NPInter mature

microRNAs (299):
hsa-miR-100-3p, hsa-miR-101-3p, hsa-miR-103a-2-5p, hsa-miR-105-3p, hsa-miR-106a-3p, hsa-miR-106b-3p, hsa-miR-107, hsa-miR-10b-3p, hsa-miR-1178-3p, hsa-miR-1179, hsa-miR-1183, hsa-miR-1193, hsa-miR-1202, hsa-miR-1205, hsa-miR-1206, hsa-miR-1208, hsa-miR-1225-3p, hsa-miR-1226-3p, hsa-miR-1229-3p, hsa-miR-1234-3p, hsa-miR-124-3p, hsa-miR-1246, hsa-miR-1248, hsa-miR-1253, hsa-miR-1256,
hsa-miR-125b-2-3p, hsa-miR-126-3p, hsa-miR-1262, hsa-miR-1270, hsa-miR-1277-3p, hsa-miR-1278, hsa-miR-1285-3p, hsa-miR-129-2-3p, hsa-miR-1290, hsa-miR-1298-5p, hsa-miR-1305, hsa-miR-130a-3p, hsa-miR-130b-3p, hsa-miR-134-5p, hsa-miR-135a-5p, hsa-miR-135b-3p, hsa-miR-137-3p, hsa-miR-139-3p, hsa-miR-140-3p, hsa-miR-141-3p, hsa-miR-142-3p, hsa-miR-144-3p, hsa-miR-145-3p, hsa-miR-1468-5p, hsa-miR-146b-3p,
hsa-miR-148a-3p, hsa-miR-155-3p, hsa-miR-15a-3p, hsa-miR-15b-3p, hsa-miR-16-1-3p, hsa-miR-16-2-3p, hsa-miR-17-3p, hsa-miR-181a-3p, hsa-miR-181b-5p, hsa-miR-181c-3p, hsa-miR-181d-5p, hsa-miR-182-3p, hsa-miR-1825, hsa-miR-185-3p, hsa-miR-186-3p, hsa-miR-187-3p, hsa-miR-1908-5p, hsa-miR-190a-5p, hsa-miR-190b-5p, hsa-miR-191-3p, hsa-miR-1913, hsa-miR-194-3p, hsa-miR-195-3p, hsa-miR-199a-3p, hsa-miR-199b-3p,
hsa-miR-200a-3p, hsa-miR-200b-3p, hsa-miR-200c-3p, hsa-miR-205-3p, hsa-miR-2053, hsa-miR-20a-3p, hsa-miR-20b-3p, hsa-miR-21-3p, hsa-miR-2113, hsa-miR-2114-3p, hsa-miR-2116-3p, hsa-miR-217-5p, hsa-miR-218-1-3p, hsa-miR-218-2-3p, hsa-miR-219a-1-3p, hsa-miR-22-3p, hsa-miR-221-3p, hsa-miR-222-3p, hsa-miR-223-3p, hsa-miR-224-3p, hsa-miR-24-2-5p, hsa-miR-25-3p, hsa-miR-27a-3p, hsa-miR-27b-3p, hsa-miR-298,
hsa-miR-299-3p, hsa-miR-29a-3p, hsa-miR-29b-2-5p, hsa-miR-29c-3p, hsa-miR-300, hsa-miR-301a-3p, hsa-miR-301b-3p, hsa-miR-302a-3p, hsa-miR-302b-3p, hsa-miR-302c-3p, hsa-miR-302d-3p, hsa-miR-302f, hsa-miR-3065-3p, hsa-miR-30a-3p, hsa-miR-30b-3p, hsa-miR-30d-3p, hsa-miR-30e-3p, hsa-miR-31-3p, hsa-miR-3115, hsa-miR-3118, hsa-miR-3119, hsa-miR-3120-3p, hsa-miR-3128, hsa-miR-3129-5p, hsa-miR-3130-3p,
hsa-miR-3134, hsa-miR-3136-5p, hsa-miR-3137, hsa-miR-3140-3p, hsa-miR-3143, hsa-miR-3145-3p, hsa-miR-3148, hsa-miR-3149, hsa-miR-3152-3p, hsa-miR-3153, hsa-miR-3163, hsa-miR-3164, hsa-miR-3167, hsa-miR-3178, hsa-miR-3180-3p, hsa-miR-3194-5p, hsa-miR-32-3p, hsa-miR-3200-3p, hsa-miR-325, hsa-miR-326, hsa-miR-330-3p, hsa-miR-335-3p, hsa-miR-337-3p, hsa-miR-338-3p, hsa-miR-339-3p,
hsa-miR-33a-3p, hsa-miR-33b-3p, hsa-miR-340-3p, hsa-miR-345-5p, hsa-miR-361-3p, hsa-miR-363-3p, hsa-miR-367-3p, hsa-miR-369-3p, hsa-miR-371a-3p, hsa-miR-373-3p, hsa-miR-375-3p, hsa-miR-376a-5p, hsa-miR-376c-3p, hsa-miR-377-3p, hsa-miR-378a-3p, hsa-miR-381-3p, hsa-miR-383-5p, hsa-miR-411-3p, hsa-miR-424-3p, hsa-miR-425-3p, hsa-miR-4256, hsa-miR-4262, hsa-miR-4263, hsa-miR-4265, hsa-miR-4273,
hsa-miR-4279, hsa-miR-4280, hsa-miR-4281, hsa-miR-4282, hsa-miR-4284, hsa-miR-429, hsa-miR-4290, hsa-miR-4296, hsa-miR-4298, hsa-miR-4307, hsa-miR-4310, hsa-miR-4317, hsa-miR-432-3p, hsa-miR-4322, hsa-miR-4325, hsa-miR-4328, hsa-miR-433-3p, hsa-miR-448, hsa-miR-449c-3p, hsa-miR-450b-3p, hsa-miR-455-3p, hsa-miR-466, hsa-miR-488-3p, hsa-miR-490-3p, hsa-miR-493-3p,
hsa-miR-494-3p, hsa-miR-495-3p, hsa-miR-496, hsa-miR-497-3p, hsa-miR-498-5p, hsa-miR-499a-3p, hsa-miR-500a-3p, hsa-miR-501-3p, hsa-miR-502-3p, hsa-miR-507, hsa-miR-508-3p, hsa-miR-509-3-5p, hsa-miR-509-3p, hsa-miR-511-5p, hsa-miR-520a-3p, hsa-miR-520b-3p, hsa-miR-520c-3p, hsa-miR-522-3p, hsa-miR-525-3p, hsa-miR-532-3p, hsa-miR-541-3p, hsa-miR-542-3p, hsa-miR-543, hsa-miR-545-3p, hsa-miR-548a-5p,
hsa-miR-548b-3p, hsa-miR-548c-3p, hsa-miR-548d-3p, hsa-miR-548h-5p, hsa-miR-548i, hsa-miR-548j-5p, hsa-miR-548k, hsa-miR-548l, hsa-miR-548n, hsa-miR-548t-5p, hsa-miR-548u, hsa-miR-548v, hsa-miR-548w, hsa-miR-549a-3p, hsa-miR-552-3p, hsa-miR-553, hsa-miR-555, hsa-miR-556-3p, hsa-miR-557, hsa-miR-559, hsa-miR-5590-3p, hsa-miR-561-3p, hsa-miR-562, hsa-miR-564, hsa-miR-567,
hsa-miR-568, hsa-miR-570-3p, hsa-miR-576-3p, hsa-miR-578, hsa-miR-579-3p, hsa-miR-581, hsa-miR-582-3p, hsa-miR-584-5p, hsa-miR-589-3p, hsa-miR-590-3p, hsa-miR-591, hsa-miR-592, hsa-miR-595, hsa-miR-597-5p, hsa-miR-599, hsa-miR-600, hsa-miR-607, hsa-miR-612, hsa-miR-616-3p, hsa-miR-624-3p, hsa-miR-628-3p, hsa-miR-634, hsa-miR-636, hsa-miR-642a-5p, hsa-miR-643,
hsa-miR-663a, hsa-miR-664a-3p, hsa-miR-668-3p, hsa-miR-670-3p, hsa-miR-6807-3p, hsa-miR-7-1-3p, hsa-miR-7-2-3p, hsa-miR-744-3p, hsa-miR-767-3p, hsa-miR-769-3p, hsa-miR-873-5p, hsa-miR-876-3p, hsa-miR-887-3p, hsa-miR-890, hsa-miR-891b, hsa-miR-9-3p, hsa-miR-92a-1-5p, hsa-miR-92b-3p, hsa-miR-935, hsa-miR-936, hsa-miR-942-5p, hsa-miR-943, hsa-miR-944, hsa-miR-96-3p
